# AGL8/FUL

Organism: Arabidopsis thaliana
Source: miEAA, NPInter mature

microRNAs (2):
ath-miR4221, ath-miR163
